Organism: Homo sapiens
Source: ChEA3 tissue library, hematopoietic
Content: genes co-expressed with the factor in samples of this tissue

Co-expressed genes (300):
RP11-5O23.1, RP11-820I16.2, RP11-1H15.1, IFT54, SLC25A31, AC012354.8, ENPP7P11, FAM185A, MRPS21P1, RP11-231C14.8, RPL7P7, OSTCP8, LHX4, RP11-290L1.4, NDUFA9P1, LL22NC03-88E1.17, CTC-360J11.4, GAPDHS, RP11-10L12.1, NKTR, RPL6P8, RP3-472M2.2, OR5AM1P, EFNA3, SVIL2P,
RP5-1099D15.1, ENPP7P12, SEC22C, RPS26P8, RPL9P7, RP11-413E1.2, RP11-452K12.6, ZBTB49, SLC25A38, GPS2P1, CD200, TTC17, HERC1, ECHDC3, METTL3, RP11-134G8.6, SOCS2, RP5-1022E24.6, AC125238.3, MANBAL, POLR1C, ZKSCAN1, SYT2, DLG2, RP11-378J18.10,
MCRIP2P1, MAP7D3, UBXN2B, UBE2V1P2, MAOB, RP11-458F8.1, SH3GL3, DYTN, ZDHHC18, SLC25A27, MRPS35, CKMT2, SLC2A8, KRTAP5-3, PPP2R5C, HMGB1P35, RP11-325O24.1, OSTCP1, SFT2D1, ZNF165, MMADHC, SVBP, RNF175, NCOA3, BIVM,
RPL22P18, GALNTL6, PCDH9, PGBD2, AMY2B, CTC-493P15.2, PRR25, LHFPL2, HTR1DP1, ITPA, EPDR1, N4BP2L2, MC1R, KLHL10, MUC7, CXCR6, LY6G5B, PAPSS1, RP11-1415C14.3, RP11-141C7.2, AGAP6, TRPS1, AC010522.1, NUP85, ATAD2,
RP11-346J10.2, AP3S2, NCAPD2, RP11-831H9.11, PARD3, OR13C4, TTC39B, ENPP7P8, LSM8, PREX2, PCYOX1, MFAP4, HPS4, DDX59, KIT, C1QTNF9, SLC6A17, ZFAND6, MTRF1, GLUD1P3, BPHL, NRBP1, ADAMTSL5, GIMAP2, KDM5A,
ADPRM, MCF2, GOLGA8R, PRKXP1, CTB-51E13.1, ALDOC, ACSM3, NDUFS2, BCLAF3, MED20, HNF1A, EGFEM1P, BCAS2P2, TAS2R30, COPS7A, TMEM68, RP11-350E12.5, LRRN3, RAMP1, HEXIM2, ADGRG6, MPRIPP1, RPF1, ZNF84, SPTLC1P5,
MAP3K5, RNASEL, PPME1, RP11-616K22.1, AKR1B15, AC008592.3, CTD-2290C23.1, LL22NC03-80A10.6, ZNF565, BRWD3, STARD13, DYNLL1P4, ENPP7P4, AC025750.5, NBPF9, H2AZ2, KANSL1L, PRPF38A, RP11-331F4.4, ADCYAP1R1, HEATR5A, RPSAP16, FAM161B, MED28P1, GATAD2B,
POU2F1, RP11-448N11.3, PSMA6P3, MTND4LP11, AC063979.1, AC009237.8, AC104534.3, MTATP6P21, IDE, RP11-323C15.1, LIX1, RPL26P20, RP11-76N22.1, AC084121.14, SIGLEC30P, OR5D15P, COPG1, RP1-223D17.1, HTR5BP, OR4T1P, LPP, SAT1, AC099799.1, PCDHGA9, FRG1CP,
WDR3, RP11-1021N1.1, ZNF462, DNAJC19P8, RP11-496I2.7, HACE1, TXNL4B, NEK9, FRMD8P1, ACOT4, ARSD, RP11-232D9.2, CASQ1, RP11-31A23.1, TFB1M, CRB3P1, BASP1P1, AC145141.1, AC004062.2, ASGR1, AC108032.1, RP11-231I13.2, RP13-13A3.1, AC073476.1, TRAPPC13P1,
OR2A5, TAF7, OR8J1, CAPNS1P1, ANKRD20A5P, HDAC9, SIAH3, RPL4P1, OR10T2, UGT1A1, DEPDC5, SMARCAL1, CENATAC, C20orf173, RP11-1112G13.3, RP13-266I11.1, HAMP, RP11-75L1.2, ZNF133, COX15, KAT6B, CD40, TEKT5, COX5BP3, HMGN1P8,
AC109344.1, PMCHL2, AC027612.6, P2RY10BP, RP11-94P11.3, RP11-3K16.1, ATG3P1, RP11-460G11.2, WFDC8, CTC-507E2.2, SNX31, AE000660.4, PCDHA9, CFAP57, AC011998.4, ANAPC15, TNNI1, RP11-503N18.5, TMEM126A, IGHV3-57, KIF25, PHAX, GSTM2, GSTO2, ZNF615,
OR5W2, RP11-82O19.2, TARS3, PMS2CL, RP11-166N6.1, HLA-DMA, RP11-281J9.1, HRH1, YY1AP1, TMEM87A, RP11-484L7.2, LINC01347, TYW3, PRR3, GRM4, BMP5, LDHC, CACFD1, ZNF606, MISP, RP11-44M6.3, RPL23AP87, RP11-274B21.13, DDX19A, AC073551.1

Transcription factor: ZNF614 (zinc finger protein 614)
